Organism: Mus musculus
Source: miEAA, NPInter mature

microRNAs (7):
mmu-miR-24-3p mmu-miR-6369 mmu-miR-5124b mmu-miR-6413 mmu-miR-6361 mmu-miR-129-2-3p mmu-miR-6410

microRNA set: Stx18
